Organism: Homo sapiens
Source: DrugCentral

Targets (18):
- ADRA1B (adrenoceptor alpha 1B): pKi 5.8; gpcr
- CHRM1 (cholinergic receptor muscarinic 1): pKi 7.38; gpcr
- CHRM2 (cholinergic receptor muscarinic 2): pKi 6.92; gpcr
- CHRM3 (cholinergic receptor muscarinic 3): pKi 7.89; gpcr
- CHRM4 (cholinergic receptor muscarinic 4): pKi 7.14; gpcr
- CHRM5 (cholinergic receptor muscarinic 5): pKi 7.1; gpcr
- DRD2 (dopamine receptor D2): pKi 6; gpcr
- DRD3 (dopamine receptor D3): pKi 6.4; gpcr
- HTR1A (5-hydroxytryptamine receptor 1A): agonist; pKi 7.2; gpcr
- HTR1B (5-hydroxytryptamine receptor 1B): agonist; pKi 7.3; gpcr
- HTR1D (5-hydroxytryptamine receptor 1D): agonist; pKi 8.2; gpcr
- HTR1E (5-hydroxytryptamine receptor 1E): agonist; pKi 5.6; gpcr
- HTR1F (5-hydroxytryptamine receptor 1F): agonist; pKi 6.5; gpcr
- HTR2A (5-hydroxytryptamine receptor 2A): antagonist; pKi 6.9; gpcr
- HTR2B (5-hydroxytryptamine receptor 2B): antagonist; pKi 7.7; gpcr
- HTR2C (5-hydroxytryptamine receptor 2C): antagonist; pKi 7.4; gpcr
- HTR6 (5-hydroxytryptamine receptor 6): agonist; pKi 5.9; gpcr
- HTR7 (5-hydroxytryptamine receptor 7): agonist; pKi 6.9; gpcr

Compound: xanomeline
